Organism: Homo sapiens
Source: Harmonizome dataset GAD Gene-Disease Associations
Set type: disease
Association: gene-disease associations curated from genetic association studies
Measurement: genetic association by data aggregation from genome-wide association and other genetic association studies

Genes (12):
ADRB1, TANC2, FANCL, ADRB2, DOCK4, GSTP1, GRM7, VRK2, GSTT1, GSTM1, RASSF8, RRAS2

Gene list: respiration disorders
